Organism: Mus musculus
Source: miEAA, GO Annotations mature

microRNAs (1):
mmu-miR-210-3p

microRNA set: positive regulation of apoptotic signaling pathway (GO:2001235)
